Disease: autosomal recessive limb-girdle muscular dystrophy type R18
Species: Homo sapiens
Database: GenCC gene-disease validity submissions
Identifier: MONDO:0014144

Genes (1):
- TRAPPC11 (trafficking protein particle complex subunit 11): strong (autosomal recessive, Labcorp Genetics (formerly Invitae)) PMID:8090797 PMID:23830518; strong (autosomal recessive, Laboratory for Molecular Medicine); definitive (autosomal recessive, Myriad Women's Health); supportive (autosomal recessive, Orphanet) PMID:23830518; 2 more
